GO term: regulation of vascular endothelial growth factor receptor signaling pathway
Species: Xenopus laevis
Database: Gene Ontology annotations
Description: Any process that modulates the frequency, rate or extent of vascular endothelial growth factor receptor signaling pathway activity.
Identifier: GO:0030947
Synonyms: regulation of vascular endothelial growth factor receptor signalling pathway; regulation of VEGF receptor signaling pathway; regulation of VEGF receptor signalling pathway
Parent terms: is a regulation of signal transduction; is a regulation of cellular response to growth factor stimulus
Regulates: regulates vascular endothelial growth factor receptor signaling pathway
Child terms with annotated genes: positive regulation of vascular endothelial growth factor receptor signaling pathway (1)
Aspect: biological process
Evidence codes: ISO sequence orthology

Genes annotated directly (1):
- fzd4.S (frizzled class receptor 4 S homeolog): acts upstream of or within, ISO PMID:11044615

Further genes annotated to more specific terms (1):
fgf9.S
